Organism: Arabidopsis thaliana
Source: Gene Ontology annotations
Aspect: molecular function
Evidence codes: IDA direct assay

Genes annotated directly (2):
- GR-RBP2 (glycine-rich RNA-binding protein 2): enables, IDA PMID:17376161
- PDE338 (Nucleic acid-binding proteins superfamily): enables, IDA PMID:30962391

GO term: misfolded RNA binding
Binding to an RNA molecule that has assumed an incorrect conformation.
Identifier: GO:0034336
Parent terms: is a RNA binding
